Organism: Caenorhabditis elegans
Source: Alliance of Genome Resources disease annotations
Evidence codes: IEA electronic annotation

Associated genes (1):
- pde-6 (Phosphodiesterase;putative 3',5'-cyclic phosphodiesterase pde-6): implicated via orthology, IEA based on PDE8B (Hsa)

Disease: primary pigmented nodular adrenocortical disease 3
A primary pigmented nodular adrenocortical disease that has material basis in heterozygous mutation in the PDE8B gene on chromosome 5q13.3.
Identifier: DOID:0070548
Synonyms: adrenal Cushing syndrome, due to PPNAD3; PPNAD3
Parent terms: is a primary pigmented nodular adrenocortical disease
